Gene list: Urea cycle
Species: Homo sapiens
Database: Enrichr library BioPlanet 2019
Set type: genes taking part in a curated pathway
Resource: https://tripod.nih.gov/bioplanet/

Genes (9):
ARG1 ARG2 ASL ASS1 CPS1 NAGS OTC SLC25A15 SLC25A2
